# patterned macular dystrophy 2

Organism: Rattus norvegicus
Source: Rat Genome Database disease ontology annotations
Evidence codes: ISO sequence orthology; ISS sequence or structural similarity

A patterned macular dystrophy characterized by bilateral accumulation of pigmented or yellowish material at the level of the retinal pigment epithelium in lesions that resemble the wings of a butterfly that has material basis in heterozygous mutation in the CTNNA1 gene on chromosome 5q31.

Genes annotated directly (1):
- Ctnna1 (catenin alpha 1): ISO from OMIM; ISO from ClinVar PMID:25741868; ISS from MouseDO

Identifier: DOID:0060864
Synonyms: butterfly-shaped pigmentary macular dystrophy 2; butterfly-shaped pigmentary maculary dystrophy 2; MDPT2
Parent terms: is a patterned macular dystrophy
